Organism: Bos taurus
Source: Gene Ontology annotations
Aspect: biological process
Evidence codes: IEA electronic annotation

Genes annotated directly (2):
- ACTN3 (actinin alpha 3): involved in, IEA
- DLL1 (delta like canonical Notch ligand 1): involved in, IEA

GO term: positive regulation of skeletal muscle tissue growth
Any process that activates, maintains or increases the rate of skeletal muscle growth.
Identifier: GO:0048633
Synonyms: up regulation of skeletal muscle growth; up-regulation of skeletal muscle growth; upregulation of skeletal muscle growth
Parent terms: is a regulation of skeletal muscle tissue growth; is a positive regulation of developmental growth; is a positive regulation of skeletal muscle tissue development
Regulates: positively regulates skeletal muscle tissue growth
